Erythrocytes, Heart
Homo sapiens, singleCellBase

Papers: A Spatiotemporal Organ-Wide Gene Expression and Cell Atlas of the Developing Human Heart | Intrinsic Endocardial Defects Contribute to Hypoplastic Left Heart Syndrome
Tissue: Heart

Markers, PMID 31835037 (35):
- BLVRB (biliverdin reductase B)
- CDKN1A (cyclin dependent kinase inhibitor 1A)
- CITED2 (Cbp/p300 interacting transactivator with ED-rich tail 2)
- CREG1 (cellular repressor of E1A stimulated genes 1)
- CYTOR (cytoskeleton regulator RNA)
- DDIT3 (DNA damage inducible transcript 3)
- FTH1 (ferritin heavy chain 1)
- GADD45A (growth arrest and DNA damage inducible alpha)
- GDF15 (growth differentiation factor 15)
- GSTO1 (glutathione S-transferase omega 1)
- GYPB (glycophorin B (MNS blood group))
- HMBS (hydroxymethylbilane synthase)
- HMOX1 (heme oxygenase 1)
- MIMS2 (mitochondrial inner membrane structural 2)
- MT1E (metallothionein 1E)
- MT1F (metallothionein 1F)
- MT1H (metallothionein 1H)
- MT1X (metallothionein 1X)
- MT2A (metallothionein 2A)
- NUDT4 (nudix hydrolase 4)
- OAZ1 (ornithine decarboxylase antizyme 1)
- PRDX2 (peroxiredoxin 2)
- PRXL2A (peroxiredoxin like 2A)
- RPS27L (ribosomal protein S27 like)
- S100A4 (S100 calcium binding protein A4)
- S100A6 (S100 calcium binding protein A6)
- SLC2A1 (solute carrier family 2 member 1)
- SLC39A8 (solute carrier family 39 member 8)
- SLC3A2 (solute carrier family 3 member 2)
- SMIM1 (small integral membrane protein 1 (Vel blood group))
- SMIM5 (small integral membrane protein 5)
- SOD1 (superoxide dismutase 1)
- SQSTM1 (sequestosome 1)
- TUBA4A (tubulin alpha 4a)
- YPEL4 (yippee like 4)

Markers, PMID 31835037 (35):
FBXO7, GABARAPL2, TRIM58, GMPR, HAGH, ADIPOR1, SELENBP1, BNIP3L, CDKN, CCNDBP1, STRADB, BLVRB, FECH, TMCC2, OAZ1, CAT, PITHD1, MAP2K3, BSG, KRT1, BPGM, MIMS2, BCL2L1, ARL4A, RUNDC3A,
SNCA, GYPB, MKRN1, EPB42, SLC25A39, DCAF12, MPP1, PHOSPHO1, UBB, NCOA4

Markers, PMID 32810435 (1):
AHSP
